Compounds and their targets, DGIdb
Organism: Homo sapiens
Each line gives the genes, then the name.

MRPL36 (inhibitor; ChEMBL); RPSA (inhibitor; ChEMBL) -> ERYTHROMYCIN STEARATE
MRPL36 (inhibitor; ChEMBL); RPSA (inhibitor; ChEMBL) -> NEOMYCIN SULFATE
MRPL36 (inhibitor; ChEMBL); RPSA (inhibitor; ChEMBL) -> ERYTHROMYCIN ACISTRATE
MRPL36 (inhibitor; ChEMBL); RPSA (inhibitor; ChEMBL) -> QUINUPRISTIN
MRPL36 (inhibitor; ChEMBL); RPSA (inhibitor; ChEMBL) -> SISOMICIN
MRPL36 (inhibitor; ChEMBL); RPSA (inhibitor; ChEMBL) -> KANAMYCIN SULFATE
MRPL36 (inhibitor; ChEMBL); RPSA (inhibitor; ChEMBL) -> QUINUPRISTIN/DALFOPRISTIN
MRPL36 (inhibitor; ChEMBL); RPSA (inhibitor; ChEMBL) -> TETRACYCLINE HYDROCHLORIDE
MRPL36 (inhibitor; ChEMBL); RPSA (inhibitor; ChEMBL) -> LINCOMYCIN HYDROCHLORIDE
MRPL36 (inhibitor; ChEMBL); RPSA (inhibitor; ChEMBL) -> CONTEZOLID ACEFOSAMIL
MRPL36 (inhibitor; ChEMBL); RPSA (inhibitor; ChEMBL) -> TEDIZOLID PHOSPHATE
MRPL36 (inhibitor; ChEMBL); RPSA (inhibitor; ChEMBL) -> CONTEZOLID
MRPL36 (inhibitor; ChEMBL); RPSA (inhibitor; ChEMBL) -> GENTAMICIN SULFATE
MRPL36 (inhibitor; ChEMBL); RPSA (inhibitor; ChEMBL) -> TIGECYCLINE
MRPL36 (inhibitor; ChEMBL); RPSA (inhibitor; ChEMBL) -> CADAZOLID
MRPL36 (inhibitor; ChEMBL); RPSA (inhibitor; ChEMBL) -> TETRACYCLINE PHOSPHATE COMPLEX
MRPL36 (inhibitor; ChEMBL); RPSA (inhibitor; ChEMBL); AR (DTC) -> CHLORAMPHENICOL PALMITATE
MRPL36 (inhibitor; ChEMBL); RPSA (inhibitor; ChEMBL); TAS2R20 (agonist; GuideToPharmacology) -> TOBRAMYCIN
MS4A1 (CIViC) -> R-CHOP REGIMEN
MS4A1 (NCI) -> MONOCLONAL ANTIBODY 1F5
MS4A1 (TTD) -> CAR-T cells targeting CD20
MS4A1 (TTD) -> CD20-Specific CAR T Cells
MS4A1 (TTD) -> CART-20 cells
MS4A1 (TTD) -> CD20 CAR T cells
MS4A1 (TTD) -> IODINE-131-TOSITUMOMAB
MS4A1 (TTD) -> CD20Bi aATC
MS4A1 (TTD) -> AUTOLOGOUS ANTI-CD20 CAR TRANSDUCED CD4/CD8 ENRICHED T-CELLS MB-CART20.1
MS4A1 (TTD) -> Rituxan Immunology
MS4A1 (TTD) -> CART20
MS4A1 (TTD) -> PLAMOTAMAB
MS4A1 (TTD) -> DI-LEU16-IL2
MS4A1 (TTD) -> Veltuzumab subcutaneous
MS4A1 (TTD) -> ATM AVI
MS4A1 (TTD) -> MK-8808
MS4A1 (TTD) -> Rituxan Hemotalogy/oncology
MS4A1 (TTD) -> Anti-CD20-CAR-transduced T cells
MS4A1 (TTD) -> CD20-CART
MS4A1 (TTD) -> BM-ca
MS4A1 (TTD) -> Anti-CD20-CAR vector-transduced autologous T cells
MS4A1 (TTD) -> Ublituximab + umbralisib
